mushroom body beta lobe surface layer
Drosophila melanogaster, Alliance of Genome Resources curated wild-type expression

Surface layer of the mushroom body beta lobe.

Identifier: FBbt:00100262
Synonyms: beta-s; betas; mushroom body beta lobe surface stratum
Parent terms: is a mushroom body beta lobe layer

Genes expressed here (6):
- ey (eyeless): (adult stage, in situ reporter) PMID:18395827
- neur (neuralized): (adult stage, in situ reporter) PMID:18395827
- scb (scab): (adult stage, in situ reporter) PMID:18395827
- ple (pale): (adult stage, in situ reporter) PMID:18395827
- Mef2 (Myocyte enhancer factor 2): (adult stage, in situ reporter) PMID:18395827; (adult stage, in situ reporter) PMID:19140035
- Tab2 (TAK1-associated binding protein 2): (adult stage, in situ reporter) PMID:18395827; (adult stage, in situ reporter) PMID:19140035
